ZNF780B (zinc finger protein 780B)
Homo sapiens, ChEA3 tissue library, innate immunity

Content: genes co-expressed with the factor in samples of this tissue

Co-expressed genes (300):
RPS26P56, RPS11P6, RP5-1009N12.1, OR11H13P, TULP1, TSACC, NFX1, RP11-677M14.6, RNF43, SHLD2P2, RPL36AP13, RP11-1060J15.3, HMGB1P7, SRMP2, RP11-142L1.3, ANKFN1, OR11H12, CCDC187, NME9, OR2AO1P, FAM90A18, FAM90A19, FAM90A9, FAM90A16, EEF1DP6,
PCGF7P, CTD-2643K12.1, NMD3P1, HMGB1P16, AC003006.7, RPS6P7, RP11-236P24.1, CH17-60O17.7, RP11-1084A12.1, RPS3AP41, MROH2B, RP11-480N24.4, ZNF460, RP11-151H2.3, XBP1P1, RP11-50E11.2, RPL32P26, MBD3L3, CTD-2542C24.2, DBIL5P2, RPS6P16, RP11-73E6.2, RP11-432M8.18, DAO, IGKV1-9,
OBSCN-AS1, RP11-175P19.2, UCP3, OSBPL7, OTP, RP11-834C11.7, PABPC1P11, RP11-383F6.1, RP11-766H1.1, FTLP15, TEX11, SOSTDC1, POU6F2, RP11-364B6.2, TEX12, ZNF776, EIF3EP2, OR2A7, TRAV29DV5, LYG2, PRORSD1P, MTND5P5, ZNF594, RP11-472B18.1, RP11-347J14.4,
ST13P5, IGSF1, ESAM, KCNJ12, RP11-767N6.2, MATN1, PIGFP2, PPP1R14D, MYO18B, FAM50B, ZSCAN21, TREML2, CFAP65, CEP164P1, ZNF559, ANAPC4, GFRAL, AGAP10P, PDILT, XRCC6P2, SYPL2, RPSAP18, ZRSR2P1, RP11-95J11.1, DPH7,
SLC23A3, OR11A1, RP13-585F24.1, GTPBP8, DND1P1, ZNF221, STRIP1, DPPA3, HMGB1P8, SMIM22, SYCE2, RPS12P20, RP11-464D20.2, PRSS40A, H3C6, RBM41, THAP12P9, ART3, FAM238B, AGK, ZNF587B, DNAAF10, SPPL2B, EMBP1, TYW1,
GDPD4, EHMT1, LGSN, CBR4, HERPUD2, PCDH9, CALHM5, IGHV3-30, FAM90A24, UNC45B, WFDC3, RPL17P33, FAM74A4, ITFG2, RP11-209M4.1, ZNF518A, CTRL, STRA6, PARN, MBLAC1, GRM3, RP11-64D22.1, CKLF-CMTM1, VN1R2, USP29,
IL33R, RP11-253E3.1, MTF2, RP11-333E13.4, TARM1, VWC2, RP3-340H11.2, C8orf74, UFL1, RPSAP49, GDF5, SNX32, ATP6V1G1P7, SNTN, SACK1C, AC007969.5, BANK1, BBS4, ZNF197, PROX2, MOV10L1, C1orf167, SPDYE2B, RP11-111H13.1, PRR23C,
KCNH6, SBSPON, ZNF790, RGR, VPS13D, UGT2A1, ART4, PYHIN1, SDHAF3, RP11-578F21.1, CES3, EPS15P1, RHBDD1, PKD2L2, DRC5, CRYZP1, ZNF658, NOXO1, ZNF263, TM4SF20, GPR63, GPR52, NEXMIF, CTD-2568A17.1, SPDYE1,
FAM9C, CH507-152C13.4, FBXL9P, RP11-114F3.5, RP11-39E3.4, FFAR1, RP11-631M21.7, MTRNR2L7, TCAM1P, TBX4, BMS1P17, CTD-2017C7.3, GIGYF2, DIO2, ALG12, VPS41, KCNK12, ARHGAP42P4, ZNF552, RP3-405J10.5, RAX2, PRICKLE3, ZNF134, DPY19L1P2, ADPRH,
NDUFA3P1, LRIT2, RPL7P25, SPATA31G1, NDUFAF4P4, DACH2, REV1, CLHC1, KB-1205A7.1, RP11-29H23.5, ZNF101, ZNF91, TMEM213, AC068724.1, RP5-1106H14.1, GREP1, MAGEA9B, MYRFL, GPX2, RP11-330C7.3, TEKT2, ANKAR, FMO6P, AC008264.4, SMIM31,
H4C10P, RP4-800O15.3, AC004941.5, RP11-972P1.8, AC066692.3, AIFM1P1, RP11-795A2.2, RP11-795A2.3, CTC-457E21.4, RP1-131F15.2, LRRC34, RP11-293B20.2, DFFB, ALG1L3P, MYBPC1, FAM170A, PCDHGA5, RP11-624J6.2, RP11-8P13.1, KLF2P4, TERF1P5, DDX19B, RP11-177A2.5, EXTL1, CLK4,
HMGB3P22, ZNF251, RP11-346I3.2, RP11-176H8.3, SLC25A15P5, PDE7B, UPF3AP3, RAD50, HIF3A, CARM1LP, SPDYE10, B3GALNT1P1, RP11-564A8.4, RP5-961K14.2, USP33, RP11-382B18.3, GLRXP3, RP11-308D16.2, RP11-10L12.2, YWHAEP7, ZBTB35, TTC3P1, PANO1, SLC35A4, BUB3
